Microglial Cell Entorhinal Cortex Human
Homo sapiens, Enrichr library CellMarker 2024

Set type: marker genes of a cell type
Resource: http://bio-bigdata.hrbmu.edu.cn/CellMarker/

Genes (15):
- AXL (AXL receptor tyrosine kinase)
- B2M (beta-2-microglobulin)
- CD33 (CD33 molecule)
- CD74 (CD74 molecule)
- CD9 (CD9 molecule)
- CSF1 (colony stimulating factor 1)
- CST7 (cystatin F)
- CX3CR1 (C-X3-C motif chemokine receptor 1)
- ITGAX (integrin subunit alpha X)
- LCP1 (lymphocyte cytosolic protein 1)
- P2RY12 (purinergic receptor P2Y12)
- SPP1 (secreted phosphoprotein 1)
- TMEM119 (transmembrane protein 119)
- TREM2 (triggering receptor expressed on myeloid cells 2)
- TYROBP (transmembrane immune signaling adaptor TYROBP)
